Phenotype: absent podocyte foot process
Species: Mus musculus
Database: Mouse Genome Informatics, Mammalian Phenotype annotations of single-gene genotypes
Description: absence of the footlike extension of podocytes that interdigitate with one another to form the walls of the glomerular capillaries
Identifier: MP:0008138
Parent terms: is a abnormal podocyte foot process morphology

Genes whose perturbation gives this phenotype (7):
- Podxl (podocalyxin-like): Podxl<tm1Kmn>/Podxl<tm1Kmn> PMID:11435469
- Cd151 (CD151 antigen): Cd151<tm1Nki>/Cd151<tm1Nki> PMID:17015618
- Bbs10 (Bardet-Biedl syndrome 10): Bbs10<tm1.2Vmar>/Bbs10<tm1.2Vmar> PMID:26273430
- Foxc2 (forkhead box C2): Foxc2<tm1Miu>/Foxc2<tm1Miu> PMID:16498405
- Wt1 (WT1 transcription factor): Wt1<tm2Hst>/Wt1<+> PMID:10077614
- Itga3 (integrin alpha 3): Itga3<tm1Jak>/Itga3<tm1Jak> PMID:8951069
- Lmx1b (LIM homeobox transcription factor 1 beta): Lmx1b<tm1Rjo>/Lmx1b<tm1Rjo> PMID:11956245
